# StemCell_Wagner05_33genes

Organism: Homo sapiens
Source: GeneSigDB
Tissue: Stem Cell
Study organism: Human
Platform: Custom cDNA Array
Source paper: PMID 16263424, Table31

Table 3. Genes downiregulated (>fourfold) in all types of MSC vs human fibroblasts (HS68) All genes with a more than fourfold downregulation in each of the four types of MSC vs HS68 are summarized in this table. Mean differential expression of 8 corresponding hybridizations is presented as log2ratio (mean log2ratio! 22). Error estimate is presented as standard deviation (SD). (*) = mean ratio < SD. FDR 5 0.

Genes (27):
ACKR4, ALDH1A1, APCDD1, ASB5, DKK1, IL1B, INPP4B, KIT, LOXL4, MMP1, MMP10, MMP3, MOXD1, PSG1, PSG2, PSG3, PSG4, PSG9, PTPRB, RGMB, SERPINB2, SFRP1, STMN2, TBX5, TCIM,
TFAP2A, USP53
